Relations of Homo sapiens PADI4 in curated interaction databases, through Pathway Commons

PADI4 interacts with ANXA4 (IntAct/BioGRID) [PMID 25416956, 32296183]; APP (BioGRID) [PMID 21832049]; ATP5PO (BIND) [PMID 15345777]; BAGE3 (BIND) [PMID 15345777]; BRWD1 (BIND) [PMID 15345777]; CAMK2B (BioGRID) [PMID 33961781]; CCT8 (IntAct/BioGRID) [PMID 24981860]; CFAP298 (BIND) [PMID 15345777]; CRYZL1 (BIND) [PMID 15345777]; CSTF2T (BioGRID) [PMID 33961781]; DNAJC28 (BIND) [PMID 15345777]; DNPEP (IntAct) [PMID 17353931]; DSCAM (BIND) [PMID 15345777]; ELK1 (BioGRID) [PMID 21655091]; ELP2 (IntAct/BioGRID) [PMID 24981860]; EVA1C (BIND) [PMID 15345777]; FBXO25 (BioGRID) [PMID 23940030]; GART (BIND) [PMID 15345777]; GET1 (BIND) [PMID 15345777]; GMPPA (IntAct/BioGRID) [PMID 24981860]; GNG8 (BioGRID) [PMID 33961781]; H3-4 (BIND) [PMID 15345777]; H3C13 (BioGRID) [PMID 15339660]; H3C14 (BioGRID) [PMID 15339660]; H3C15 (BioGRID) [PMID 15339660].
PADI4 interacts with H4C1 (BIND) [PMID 15345777]; H4C11 (BIND) [PMID 15345777]; H4C12 (BIND) [PMID 15345777]; H4C13 (BIND) [PMID 15345777]; H4C14 (BIND) [PMID 15345777]; H4C15 (BIND) [PMID 15345777]; H4C16 (BIND) [PMID 15345777]; H4C2 (BIND) [PMID 15345777]; H4C3 (BIND) [PMID 15345777]; H4C4 (BIND) [PMID 15345777]; H4C5 (BIND) [PMID 15345777]; H4C6 (BIND) [PMID 15345777]; H4C8 (BIND) [PMID 15345777]; H4C9 (BIND) [PMID 15345777]; HDAC1 (BioGRID) [PMID 19581286]; HDAC2 (BioGRID) [PMID 20190809]; HMGN1 (BIND) [PMID 15345777]; IFNAR1 (BIND) [PMID 15345777]; IFNGR2 (BIND) [PMID 15345777]; IL10RB (BIND) [PMID 15345777]; ING4 (BioGRID) [PMID 21454715]; ITSN1 (BIND) [PMID 15345777]; KCNJ15 (BIND) [PMID 15345777]; KLK10 (BioGRID) [PMID 33961781]; KRTAP6-3 (BIND) [PMID 15345777].
PADI4 interacts with LCA5L (BIND) [PMID 15345777]; LINC00479 (BIND) [PMID 15345777]; LRRK2 (IntAct/BioGRID) [PMID 24510904]; MAP1S (BioGRID) [PMID 33961781]; MIS18A (BIND) [PMID 15345777]; MRFAP1 (BioGRID) [PMID 33961781]; MRPS21 (IntAct/BioGRID) [PMID 24981860]; MRPS22 (IntAct/BioGRID) [PMID 24981860]; MRPS31 (IntAct/BioGRID) [PMID 24981860]; MTMR4 (BioGRID) [PMID 33961781]; NCAM2 (BIND) [PMID 15345777]; NPM1 (BioGRID) [PMID 19843866]; NRIP1 (BIND) [PMID 15345777]; PADI3 (IntAct/BioGRID) [PMID 28514442, 33961781]; PAXBP1 (BIND) [PMID 15345777]; POU6F2 (IntAct/BioGRID) [PMID 32296183]; PSMG1 (BIND) [PMID 15345777]; RARA (BioGRID) [PMID 19843866]; RIGI (BioGRID) [PMID 32513696]; RPS4Y1 (BioGRID) [PMID 33961781]; SLC37A1 (BIND) [PMID 15345777]; SMURF1 (BioGRID) [PMID 20804422]; SOD1 (BIND) [PMID 15345777]; SYNJ1 (BIND) [PMID 15345777]; TFF1 (BIND) [PMID 15339660, 15345777].
PADI4 interacts with TMEM50B (BIND) [PMID 15345777]; TP53 (BioGRID) [PMID 18505818, 20190809]; TRIB3 (IntAct/BioGRID) [PMID 32296183]; URB1 (BIND) [PMID 15345777]; URB1-AS1 (BIND) [PMID 15345777].